ionic stress resistance: increased (sodium(1+))
Saccharomyces cerevisiae S288C, Saccharomyces Genome Database phenotype annotations

Parent terms: is a ionic stress resistance: increased

Genes whose perturbation gives this phenotype (4):
- SIR2 (NAD-dependent histone deacetylase SIR2): overexpression, classical genetics PMID:26329457
- PTK2 (protein kinase PTK2): null, classical genetics, sodium chloride (0.2M), increased tolerance to sodium ions at concentrations toxic to wt cells PMID:38053573
- PMA1 (H(+)-exporting P2-type ATPase PMA1): reduction of function, classical genetics, sodium chloride (1.2M), increased tolerance to sodium ions at concentrations toxic to wt cells PMID:38053573
- QDR2 (cation transporter): overexpression, classical genetics, same phenotype is observed in the W303 background PMID:23106982
